Organism: Homo sapiens
Source: GenCC gene-disease validity submissions

Genes (1):
- TDP1 (tyrosyl-DNA phosphodiesterase 1): limited (autosomal recessive, Ambry Genetics); strong (autosomal recessive, Labcorp Genetics (formerly Invitae)) PMID:12244316 PMID:15920477; supportive (autosomal recessive, Orphanet) PMID:20301284; moderate (autosomal recessive, PanelApp Australia) PMID:12244316 PMID:31182267

Disease: spinocerebellar ataxia, autosomal recessive, with axonal neuropathy 1
Identifier: MONDO:0011801
